GO term: phosphatidylinositol-3,4,5-trisphosphate 5-phosphatase activity
Species: Candidozyma auris
Database: Gene Ontology annotations
Description: 1,2-diacyl-sn-glycero-3-phospho-(1D-myo-inositol-3,4,5-trisphosphate) + H2O = 1,2-diacyl-sn-glycero-3-phospho-(1D-myo-inositol-3,4-bisphosphate) + phosphate.
Identifier: GO:0034485
Parent terms: is a phosphatidylinositol trisphosphate phosphatase activity; is a phosphatidylinositol phosphate 5-phosphatase activity
Aspect: molecular function
Evidence codes: IEA electronic annotation

Genes annotated directly (1):
- B9J08_004734: enables, IEA
